central nervous system roof plate
Mus musculus, Alliance of Genome Resources curated wild-type expression

Identifier: EMAPA:35207
Parent terms: part of central nervous system
Child terms with annotated genes: spinal cord roof plate (63); brain roof plate (1935)
Aspect: anatomical structure
Further genes annotated only to more specific terms: 1955

Genes expressed here (4):
- Igfbp5 (insulin-like growth factor binding protein 5): (TS17, RNA in situ) PMID:10926090
- Mafb (MAF bZIP transcription factor B): (TS19, immunohistochemistry) PMID:10693804
- Fjx1 (four jointed box 1): (TS20, RNA in situ) PMID:16145673
- Rspo3 (R-spondin 3): (TS19, knock-in reporter) PMID:16963017; (TS20, knock-in reporter) PMID:16963017; 1 more
